# ARHGAP32

Organism: Homo sapiens
Source: miEAA, miRTarBase mature

microRNAs (17):
- hsa-miR-132-3p
- hsa-miR-139-5p
- hsa-miR-15a-5p
- hsa-miR-15b-5p
- hsa-miR-16-5p
- hsa-miR-183-5p
- hsa-miR-195-5p
- hsa-miR-2278
- hsa-miR-3119
- hsa-miR-423-5p
- hsa-miR-424-5p
- hsa-miR-4799-5p
- hsa-miR-497-5p
- hsa-miR-6082
- hsa-miR-6501-3p
- hsa-miR-6838-5p
- hsa-miR-93-5p
